tonic smooth muscle contraction (GO:0014820)
Mus musculus, miEAA, GO Annotations indirect mature

microRNAs (8):
mmu-miR-329-3p mmu-miR-362-3p mmu-miR-466f-3p mmu-miR-466i-3p mmu-miR-466m-3p mmu-miR-466o-3p mmu-miR-466q mmu-miR-5113
